# Autosomal dominant Charcot-Marie-Tooth disease type 2L ORPHA:99945

Organism: Homo sapiens
Source: Enrichr library Orphanet Augmented 2021
Set type: genes associated with a disease
Resource: http://www.orphadata.org/

Genes (101):
- SCARA3 (scavenger receptor class A member 3)
- PPP1R3C (protein phosphatase 1 regulatory subunit 3C)
- MAGI1 (membrane associated guanylate kinase, WW and PDZ domain containing 1)
- ENAH (ENAH actin regulator)
- TANC1 (tetratricopeptide repeat, ankyrin repeat and coiled-coil containing 1)
- HSPB8 (heat shock protein family B (small) member 8)
- CACNA2D1 (calcium voltage-gated channel auxiliary subunit alpha2delta 1)
- EFEMP1 (EGF-like fibulin extracellular matrix protein 1)
- FLNC (filamin C)
- DAB2IP (DAB2 interacting protein)
- PTPN21 (protein tyrosine phosphatase non-receptor type 21)
- TGFB2 (transforming growth factor beta 2)
- DDAH1 (dimethylarginine dimethylaminohydrolase 1)
- HSPA12A (heat shock protein family A (Hsp70) member 12A)
- LAMB2 (laminin subunit beta 2)
- SYDE1 (synapse defective Rho GTPase activating protein 1)
- DENND2B (DENN domain containing 2B)
- OBSL1 (obscurin like cytoskeletal adaptor 1)
- PLS3 (plastin 3)
- PPIC (peptidylprolyl isomerase C)
- EGFR (epidermal growth factor receptor)
- RHBDF1 (rhomboid 5 homolog 1)
- NCKAP1 (NCK associated protein 1)
- LAMB1 (laminin subunit beta 1)
- PALLD (palladin, cytoskeletal associated protein)
- NUAK1 (NUAK family kinase 1)
- PLPP3 (phospholipid phosphatase 3)
- COL16A1 (collagen type XVI alpha 1 chain)
- COL4A2 (collagen type IV alpha 2 chain)
- TPM1 (tropomyosin 1)
- NAV2 (neuron navigator 2)
- PTPRU (protein tyrosine phosphatase receptor type U)
- COL4A1 (collagen type IV alpha 1 chain)
- JPH2 (junctophilin 2)
- DOCK1 (dedicator of cytokinesis 1)
- CCN1 (cellular communication network factor 1)
- CAP2 (cyclase associated actin cytoskeleton regulatory protein 2)
- GPC1 (glypican 1)
- COL12A1 (collagen type XII alpha 1 chain)
- ASAP3 (ArfGAP with SH3 domain, ankyrin repeat and PH domain 3)
- CCN2 (cellular communication network factor 2)
- BCAR1 (BCAR1 scaffold protein, Cas family member)
- CPE (carboxypeptidase E)
- CHST3 (carbohydrate sulfotransferase 3)
- HTRA1 (HtrA serine peptidase 1)
- FERMT2 (FERM domain containing kindlin 2)
- SH3D19 (SH3 domain containing 19)
- FSTL1 (follistatin like 1)
- TMEM47 (transmembrane protein 47)
- NR2F2 (nuclear receptor subfamily 2 group F member 2)
- ANTXR1 (ANTXR cell adhesion molecule 1)
- WWTR1 (WW domain containing transcription regulator 1)
- LMOD1 (leiomodin 1)
- CADPS2 (calcium dependent secretion activator 2)
- IGFBP5 (insulin like growth factor binding protein 5)
- TNS2 (tensin 2)
- KITLG (KIT ligand)
- EML1 (EMAP like 1)
- AMOTL2 (angiomotin like 2)
- TIMP3 (TIMP metallopeptidase inhibitor 3)
- TEAD1 (TEA domain transcription factor 1)
- PACSIN3 (protein kinase C and casein kinase substrate in neurons 3)
- PARD3B (par-3 family cell polarity regulator beta)
- COL4A5 (collagen type IV alpha 5 chain)
- EDIL3 (EGF like and discoidin domains 3)
- YAP1 (Yes1 associated transcriptional regulator)
- RBM24 (RNA binding motif protein 24)
- KIAA1217 (KIAA1217)
- CAVIN1 (caveolae associated protein 1)
- ADCY6 (adenylate cyclase 6)
- TJP1 (tight junction protein 1)
- EDNRA (endothelin receptor type A)
- GNG12 (G protein subunit gamma 12)
- PARVA (parvin alpha)
- GPRC5B (G protein-coupled receptor class C group 5 member B)
- STARD13 (StAR related lipid transfer domain containing 13)
- PTPRF (protein tyrosine phosphatase receptor type F)
- RND3 (Rho family GTPase 3)
- MPDZ (multiple PDZ domain crumbs cell polarity complex component)
- S100A16 (S100 calcium binding protein A16)
- FIGN (fidgetin, microtubule severing factor)
- RBFOX2 (RNA binding fox-1 homolog 2)
- LURAP1L (leucine rich adaptor protein 1 like)
- FZD4 (frizzled class receptor 4)
- ARHGEF17 (Rho guanine nucleotide exchange factor 17)
- SH3BP4 (SH3 domain binding protein 4)
- EPB41L1 (erythrocyte membrane protein band 4.1 like 1)
- NTN4 (netrin 4)
- LARP6 (La ribonucleoprotein 6, translational regulator)
- PHLDB1 (pleckstrin homology like domain family B member 1)
- GJA1 (gap junction protein alpha 1)
- PRICKLE2 (prickle planar cell polarity protein 2)
- LRIG3 (leucine rich repeats and immunoglobulin like domains 3)
- CRYAB (crystallin alpha B)
- LIFR (LIF receptor subunit alpha)
- TACC2 (transforming acidic coiled-coil containing protein 2)
- SNCG (synuclein gamma)
- ENTREP1 (endosomal transmembrane epsin interactor 1)
- SLC7A2 (solute carrier family 7 member 2)
- LIMCH1 (LIM and calponin homology domains 1)
- FKBP9 (FKBP prolyl isomerase 9)
